Transcription factor: ZSCAN20 (zinc finger and SCAN domain containing 20)
Species: Homo sapiens
Database: ChEA3 tissue library, upper GI
Content: genes co-expressed with the factor in samples of this tissue

Co-expressed genes (300):
SYPL2 CTC-429P9.4 RP11-557J10.3 ATP5F1AP2 IGHV3OR16-13 NUDT19P5 LONRF2P2 ZNF209P CTB-187L3.1 RP11-341D18.5 RP11-198M15.1 GTF2IP3 PBX2P1 AC027612.4 RP11-259G18.1 ABC13-47488600E17.1 CEACAM3 RP13-383K5.4 FRG1FP AC005795.1 SYCE1 SLC25A1P5 RP5-875O13.7 HNRNPMP1 RP1-47A17.1
TMPRSS6 RP11-51L5.7 CH17-60O17.7 DPH3P1 H2AC7 SSTR1 RP11-10G12.2 INSL3 CTD-2370N5.3 VSIG8 SLC2A3P1 CIBAR1P1 MYRIP DNAAF8 DNASE1L2 PEBP4 TMEM86B IL6STP1 F5 STAG3L1 RP3-468K18.7 IFNLR1 IGKV1-9 TGFBRAP1 IGHD
IGHV3-23 GDF9 CASTOR2 TPM3P6 GFI1 FIGNL2 TNFRSF17 MAST3 TPSB2 TPSAB1 CCDC85C UQCRFS1P1 SPATA31H1 TMEM87B ALPK3 NKX2-3 ADAM8 PDILT MAST1 DENND11 ARHGEF37 DAXX RDH12 TAGLN2P1 TMEM217
RP11-497H16.8 TATDN2P2 AHCYL2 SLC5A5 PROCA1 MEPCE FOXA3 ASB1 GATA2 RTN2 MCTP1 TRIM25 IMPDH1P10 CMTM4 SLC9A5 PCDHB9 ITGAL SRP68 MGAT5 RPRD2 AL135787.1 SPN SPPL2B RP11-152F13.13 TBC1D13
CIAPIN1 AC009299.5 ZGPAT H4C16 LCN10 HEY2 RP11-424C20.2 RAB11FIP4 KIAA1614 TMEM181 HERC3 RPL6P27 PSD4 RASA4CP TBC1D24 STK16 INSIG1 WRAP73 SMPD1 TMEM267 ST18 EIF2AK3 C1orf74 TFCP2L1 WFDC11
DUSP4 SOWAHB JADE2 CTD-2561J22.2 MMP24OS KLHL11 SLC29A4 TPSD1 SLC41A1 TMEM94 CHRDL2 SKINT1L TBC1D16 CABLES2 ZNF778 RPL23A SPTB AC007192.4 MGAT3 NRTN HIGD1A IKZF1 TMEM198B ITGB3 CNN2P9
LRRC4 ASAP2 ISLR2 EIF4A2 LLGL1 UNC119B SECTM1 TSC2 UNC5B WDR97 TMC5 WBP1L ARPC4-TTLL3 CNDP2 PCID2 NCR3LG1 DPP9 KRT8P15 MOB3A RHPN2 ELAPOR1 ZMYND19 RP11-453N18.1 AKAP5 ITPKA
H2BP1 TMEM71 MAGEE2 RP11-674I16.2 IGKV1-12 AADACL3 GOLGA6L1 DDX23 C2CD4B CH17-385C13.2 RPL23P11 PSAPL1 MRPL46 COG8 BEND3 SLC27A3 PDIA3P1 VSIG1 KIRREL2 KCNK17 CYP2AB1P NPFF GGT8P CD48 LPAR4
PTGER4 C2orf42 APOBR JRK UBAP2 RP11-488C13.1 UST SGK1 SDR39U1 PGAM5 OSGIN1 ENO3 RP11-95P9.1 IRF2BP1 MAPK13 RP11-747H12.5 CDKN2AIP KCNQ1 TNFSF13B CDH12P2 RPS4XP22 APOL1 IZUMO2 TMEM107 NBPF3
ANP32BP1 SLC9A2 CLMN SLC45A3 C10orf55 GDF1 DNAJC5 RP1-96H9.5 SLC2A10 EEF1A1P5 GALNT12 RPS27P20 ZNF460 PEX26 RP11-345J4.3 ARRB1 RPS17P2 SACK1F ST13P10 TFR2 ATP8B4 HES7 TLK2P1 ADCY9 BIRC3
RPL21 MADCAM1 AC138969.4 KLHL36 TMEM219 DUOXA2 H2BC6 RUBCN SNHG32 GAS2L1 MAN1B1 CTC1 LRRC36 CD8A NT5DC1 THOP1 NDUFS7 SKIC2 SH2B1 H4C5 CCAR1 SCAND3 GHDC AC007325.1 FOXK1
AKR1C3 CAPN7 TMUB2 CSKMT PRAM1 DRAM1 SLC45A4 RACK1 RNF4 RPSAP14 CST7 CSNK2A3 KLF13 MAGED4 RP11-274B21.3 BUD13 AP1G1 RPL32P33 FOSL2 SGPP2 KLHL35 KIAA1958 GAPDHP72 GNL3 AC009487.6
